Relations of Homo sapiens ACIN1 in curated interaction databases, through Pathway Commons

ACIN1 interacts with ABCF3 (IntAct/BioGRID/HPRD) [PMID 16169070]; ACE2 (BioGRID) [PMID 34709727, 36057605]; ACTC1 (BioGRID) [PMID 30890647]; ADAR (BioGRID) [PMID 32433965]; ADARB1 (BioGRID) [PMID 32433965]; AKR1C3 (IntAct/HPRD) [PMID 16169070]; ALYREF (BioGRID) [PMID 15998806]; ANLN (BioGRID) [PMID 31586073]; API5 (IntAct/BioGRID) [PMID 19387494, 27684187]; AR (BioGRID) [PMID 35785414]; ARGLU1 (BioGRID) [PMID 33961781]; ARMCX3 (BioGRID) [PMID 22939629]; ARRB1 (IntAct/BioGRID) [PMID 28514442]; ATF1 (BioGRID) [PMID 29884807, 35271311]; ATP7A (BioGRID) [PMID 22939629]; AURKA (BioGRID) [PMID 32989298]; BANF1 (BioGRID) [PMID 19759913]; BCAP31 (BioGRID) [PMID 35831314]; BCAS2 (BioGRID) [PMID 22939629]; BET1 (BioGRID) [PMID 22939629]; BIRC3 (BioGRID) [PMID 30948266]; BMI1 (IntAct/BioGRID) [PMID 24457600, 34316702]; BOP1 (BioGRID) [PMID 22939629]; BRD2 (BioGRID) [PMID 30554943]; BRD3 (BioGRID) [PMID 30554943].
ACIN1 interacts with BRD4 (BioGRID) [PMID 30554943, 32416067]; BTBD10 (IntAct/HPRD) [PMID 16169070]; BTRC (BioGRID) [PMID 36199071]; BZW2 (BioGRID) [PMID 35831314]; C11orf58 (BioGRID) [PMID 35831314]; C1orf35 (BioGRID) [PMID 33961781]; CAMKV (IntAct/BioGRID) [PMID 28514442, 32707033, 33961781]; CASP3 (BIND/HPRD) [PMID 10490026, 16179924]; CASP6 (BIND) [PMID 16179924]; CASP7 (BIND) [PMID 16179924]; CASP8 (BIND) [PMID 16179924]; CAV1 (BioGRID) [PMID 22939629]; CAVIN1 (BioGRID) [PMID 35831314]; CAVIN2 (BioGRID) [PMID 35831314]; CC2D1A (BioGRID) [PMID 35831314]; CD9 (BioGRID) [PMID 35831314]; CDK9 (BioGRID) [PMID 26209609]; CEP170 (IntAct) [PMID 35709258]; CEP192 (IntAct) [PMID 35709258]; CFAP20 (BioGRID) [PMID 24981860]; CHD3 (BioGRID) [PMID 28977666]; CHD4 (BioGRID) [PMID 28977666, 32744500]; CHMP4C (BioGRID) [PMID 31586073]; CIC (BioGRID) [PMID 29844126]; CIT (BioGRID) [PMID 31586073].
ACIN1 interacts with CLK2 (IntAct/BioGRID) [PMID 23602568, 28514442, 32707033, 33961781]; CLK3 (IntAct/BioGRID) [PMID 32707033, 33961781]; COPS2 (BioGRID) [PMID 35831314]; COX15 (IntAct/BioGRID) [PMID 29128334]; CPSF6 (BioGRID) [PMID 35271311]; CSGALNACT1 (BioGRID) [PMID 22939629]; CSNK2A1 (IntAct/BioGRID) [PMID 22113938]; CTBP1 (IntAct) [PMID 31041561]; CTCF (IntAct/BioGRID) [PMID 34591612]; CTSB (BIND) [PMID 16179924]; CTSD (BIND) [PMID 16179924]; CTSL (BioGRID) [PMID 34709727]; CUL3 (IntAct/BioGRID) [PMID 21145461]; CUL7 (BioGRID) [PMID 24711643]; CUL9 (BioGRID) [PMID 33705438]; DDX17 (BioGRID) [PMID 22939629]; DDX21 (BioGRID) [PMID 35271311]; DDX23 (BioGRID) [PMID 34079125]; DDX39B (BioGRID) [PMID 27684187, 35271311]; DDX41 (IntAct) [PMID 25920683]; DENND2D (IntAct/BioGRID) [PMID 28514442]; DHRS7B (BioGRID) [PMID 22939629]; DHX15 (BioGRID) [PMID 22939629]; DHX9 (BioGRID) [PMID 22939629]; DLD (IntAct/BioGRID) [PMID 29128334].
ACIN1 interacts with DLST (IntAct/BioGRID) [PMID 29128334]; DNM1L (IntAct/BioGRID) [PMID 29128334]; DOT1L (BioGRID) [PMID 35850772]; E2F4 (BioGRID) [PMID 35253629]; ECT2 (BioGRID) [PMID 31586073]; EED (BioGRID) [PMID 24457600]; EEF1G (BioGRID) [PMID 35831314]; EIF4A3 (IntAct/BioGRID) [PMID 23084401]; ELAVL1 (BioGRID) [PMID 19322201]; ELAVL2 (IntAct/BioGRID) [PMID 28514442, 33961781]; ENG (IntAct/BioGRID) [PMID 31540324]; EPB41L1 (BioGRID) [PMID 33961781]; EPB41L2 (IntAct/BioGRID) [PMID 28514442, 33961781]; EPB41L3 (IntAct/BioGRID) [PMID 24366813, 33961781]; ESR2 (BioGRID) [PMID 29509190]; EVPL (BioGRID) [PMID 22939629]; EZH2 (BioGRID) [PMID 27634302]; FURIN (BioGRID) [PMID 34709727]; FUS (BioGRID) [PMID 29884807, 35271311]; FUT8 (BioGRID) [PMID 22939629]; GLDC (BioGRID) [PMID 34244482]; GNS (BioGRID) [PMID 35831314]; GOLGA7 (BioGRID) [PMID 33961781]; GRAMD4 (BioGRID) [PMID 34841685]; GRK5 (BioGRID) [PMID 22952844].
ACIN1 interacts with GSK3A (BioGRID) [PMID 27684187]; H3C1 (BioGRID) [PMID 26527279]; H3C10 (BioGRID) [PMID 26527279]; H3C11 (BioGRID) [PMID 26527279]; H3C12 (BioGRID) [PMID 26527279]; H3C2 (BioGRID) [PMID 26527279]; H3C3 (BioGRID) [PMID 26527279]; H3C4 (BioGRID) [PMID 26527279]; H3C6 (BioGRID) [PMID 26527279]; H3C7 (BioGRID) [PMID 26527279]; H3C8 (BioGRID) [PMID 26527279]; H4C1 (BioGRID) [PMID 30804502]; H4C11 (BioGRID) [PMID 30804502]; H4C12 (BioGRID) [PMID 30804502]; H4C13 (BioGRID) [PMID 30804502]; H4C14 (BioGRID) [PMID 30804502]; H4C15 (BioGRID) [PMID 30804502]; H4C16 (BioGRID) [PMID 30804502]; H4C2 (BioGRID) [PMID 30804502]; H4C3 (BioGRID) [PMID 30804502]; H4C4 (BioGRID) [PMID 30804502]; H4C5 (BioGRID) [PMID 30804502]; H4C6 (BioGRID) [PMID 30804502]; H4C8 (BioGRID) [PMID 30804502]; H4C9 (BioGRID) [PMID 30804502].
ACIN1 interacts with HADHB (BioGRID) [PMID 35831314]; HDAC11 (IntAct/BioGRID) [PMID 23752268]; HDAC2 (IntAct) [PMID 26949739]; HDAC6 (IntAct/BioGRID) [PMID 23752268]; HMGB1 (IntAct/BioGRID) [PMID 29721183]; HNF4A (BIND) [PMID 14988562]; HNRNPA1 (IntAct/BioGRID) [PMID 22446626]; HNRNPH1 (BioGRID) [PMID 26760575]; HNRNPUL2 (BioGRID) [PMID 33961781]; HSPA1A (BioGRID) [PMID 32687490]; HSPA1B (BioGRID) [PMID 32687490]; HSPA7 (BioGRID) [PMID 32687490]; HSPA8 (BioGRID) [PMID 32687490]; IFI16 (BioGRID) [PMID 25693804]; IKZF1 (BioGRID) [PMID 35583604]; IKZF3 (BioGRID) [PMID 35583604]; INSL6 (IntAct/BioGRID) [PMID 28514442, 33961781]; IQGAP1 (BioGRID) [PMID 27684187]; IWS1 (BioGRID) [PMID 35831314]; KDR (IntAct/BioGRID) [PMID 35384245]; KIF14 (BioGRID) [PMID 31586073]; KIF23 (BioGRID) [PMID 31586073]; KLHL2 (IntAct/BioGRID) [PMID 28514442, 33961781]; KLHL26 (IntAct/HPRD) [PMID 16169070]; KPNA3 (BioGRID) [PMID 35831314].
ACIN1 interacts with KRAS (BioGRID) [PMID 27684187]; LGMN (BioGRID) [PMID 22939629]; LGR4 (BioGRID) [PMID 24639526]; LINC01554 (BioGRID) [PMID 30809309]; LMNA (BioGRID) [PMID 25948554]; LRRK2 (IntAct) [PMID 23075850, 31046837]; LUC7L (IntAct/BioGRID) [PMID 26186194, 28514442, 33961781]; LUC7L2 (IntAct/BioGRID) [PMID 24981860, 26186194, 28514442, 33961781]; LUZP4 (BioGRID) [PMID 25662211]; MAGOH (IntAct/BioGRID) [PMID 23084401]; MAPKAPK2 (BioGRID) [PMID 33961781]; MED19 (IntAct) [PMID 15175163]; MEN1 (BioGRID) [PMID 35850772]; MKI67 (IntAct/BioGRID) [PMID 26949251]; MTDH (IntAct/BioGRID) [PMID 34591612]; MYC (BioGRID) [PMID 29467282, 35013218, 36424410]; MYCN (BioGRID) [PMID 35013218]; NAA40 (BioGRID) [PMID 33916271]; NCBP1 (IntAct) [PMID 32960270]; NCBP2 (IntAct) [PMID 32960270]; NCBP3 (IntAct) [PMID 26382858, 32960270]; NDUFAF4 (BioGRID) [PMID 22939629]; NEK4 (IntAct/BioGRID) [PMID 32707033]; NFIA (BioGRID) [PMID 22939629]; NFKBIL1 (BioGRID) [PMID 33961781].
ACIN1 interacts with NKAP (BioGRID) [PMID 33961781]; NKAPD1 (IntAct/BioGRID) [PMID 28514442, 33961781]; NR2C2 (BioGRID) [PMID 30463901]; NRP1 (BioGRID) [PMID 34709727]; NTRK1 (BioGRID) [PMID 25921289]; NUP43 (BioGRID) [PMID 37689310]; NUPR1 (BioGRID) [PMID 32780723]; OBSL1 (BioGRID) [PMID 24711643]; ODF2 (IntAct) [PMID 35709258]; PABPC5 (BioGRID) [PMID 33961781]; PAFAH1B2 (IntAct/BioGRID/HPRD) [PMID 16169070]; PCBD1 (IntAct/BioGRID) [PMID 20195357]; PCBP1 (BioGRID) [PMID 27684187]; PDHA1 (IntAct/BioGRID) [PMID 29128334]; PHRF1 (BioGRID) [PMID 32460013]; PINK1 (BioGRID) [PMID 31300519]; PIP4K2A (IntAct/BioGRID) [PMID 28514442, 33961781]; PLEKHA4 (BioGRID) [PMID 31091453]; PNN (IntAct/BioGRID) [PMID 28514442, 30021884, 33961781]; PPIE (BioGRID) [PMID 27684187]; PPP1CC (BioGRID) [PMID 30344098]; PRC1 (BioGRID) [PMID 31586073]; PRKCA (BioGRID) [PMID 22939629]; PRKDC (BioGRID) [PMID 35831314]; PRKN (BioGRID) [PMID 35256949, 35509820, 35987950].
ACIN1 interacts with PRP4K (BioGRID) [PMID 35271311]; PRPF40A (IntAct/BioGRID) [PMID 26186194, 28514442, 33961781]; PRPF6 (IntAct/BioGRID) [PMID 22939629, 35709258]; PSMD1 (BioGRID) [PMID 35831314]; PTCD3 (BioGRID) [PMID 22939629]; PYM1 (BioGRID) [PMID 22939629]; RAD18 (BioGRID) [PMID 31076518]; RAF1 (BioGRID) [PMID 36244648]; RANBP9 (BioGRID) [PMID 35833506]; RBBP6 (BioGRID) [PMID 32460013]; RBM14 (BioGRID) [PMID 35271311]; RBM33 (BioGRID) [PMID 35271311]; RBM39 (BioGRID) [PMID 16051665, 35271311]; RBM42 (BioGRID) [PMID 35271311]; RBM8A (BioGRID) [PMID 35271311]; RCC1 (BioGRID) [PMID 22939629]; REEP5 (BioGRID) [PMID 35831314]; RHOT2 (BioGRID) [PMID 22939629]; RIGI (BioGRID) [PMID 32513696]; RIOK2 (IntAct/BioGRID) [PMID 32707033]; RNF113A (BioGRID) [PMID 35819319]; RNF151 (BioGRID) [PMID 33961781]; RNF2 (BioGRID) [PMID 24457600]; RNPS1 (IntAct/DIP/BioGRID) [PMID 22365833, 22388736, 24981860, 26344197, 33961781, 35831314]; RPL31 (BioGRID) [PMID 35831314].
ACIN1 interacts with RPL7 (BioGRID) [PMID 26344197]; RPS13 (BioGRID) [PMID 26344197]; RPS25 (BioGRID) [PMID 35831314]; RRP1B (IntAct) [PMID 20926688]; RRP7A (BioGRID) [PMID 22939629]; RRS1 (BioGRID) [PMID 22939629]; RTCB (BioGRID) [PMID 35271311]; S100A9 (BioGRID) [PMID 22939629]; SAFB (BioGRID) [PMID 22939629, 26344197]; SAP18 (IntAct/DIP/BioGRID) [PMID 12665594, 16537548, 22388736, 22939629, 26344197, 33961781 and 1 more]; SARNP (IntAct/BioGRID) [PMID 28514442, 33961781]; SBF1 (BioGRID) [PMID 25659891]; SENP3 (BioGRID) [PMID 26511642]; SEPTIN2 (BioGRID) [PMID 22939629]; SEPTIN7 (BioGRID) [PMID 22939629]; SF1 (IntAct) [PMID 26420826]; SF3A1 (BioGRID) [PMID 22939629, 35271311]; SF3A2 (IntAct/BioGRID) [PMID 17332742, 35271311]; SF3B1 (BioGRID) [PMID 35271311]; SGTB (IntAct/BioGRID) [PMID 26496610]; SIRT7 (BioGRID) [PMID 22586326]; SLC3A2 (BioGRID) [PMID 26344197]; SMC1A (BioGRID) [PMID 22939629]; SMU1 (BioGRID) [PMID 22939629]; SNAP91 (BioGRID) [PMID 22939629].
ACIN1 interacts with SNIP1 (IntAct/BioGRID) [PMID 26186194, 28514442, 30404004, 33961781]; SNRNP40 (BioGRID) [PMID 37689310]; SNRNP70 (BioGRID) [PMID 29802200]; SNRPA (BioGRID) [PMID 35271311]; SNRPA1 (IntAct/BioGRID) [PMID 28514442, 33961781]; SNRPB (BioGRID) [PMID 35271311]; SNRPB2 (BioGRID) [PMID 35271311]; SNRPC (BioGRID) [PMID 35271311]; SNRPF (BioGRID) [PMID 35271311]; SNRPGP15 (BioGRID) [PMID 22939629]; SNW1 (IntAct/BioGRID) [PMID 20467437]; SON (BioGRID) [PMID 22939629]; SRP14 (BioGRID) [PMID 22939629]; SRPK1 (IntAct/BioGRID) [PMID 23602568, 28514442, 33961781]; SRPK2 (IntAct/BioGRID) [PMID 19592491, 22365833, 23602568, 33961781]; SRPK3 (BioGRID) [PMID 33961781]; SRRM1 (BioGRID) [PMID 16159877]; SRRM2 (BioGRID) [PMID 24981860, 26344197]; SRSF11 (BioGRID) [PMID 33961781]; SRSF4 (BioGRID) [PMID 33961781]; SRSF6 (BioGRID) [PMID 33961781]; SRSF7 (BioGRID) [PMID 33961781]; SSRP1 (BioGRID) [PMID 26344197, 35271311]; STAU1 (BioGRID) [PMID 30948266]; SUB1 (BioGRID) [PMID 26344197].
ACIN1 interacts with SULF2 (BioGRID) [PMID 33961781]; SUMO2 (BioGRID) [PMID 32786267]; SUPT16H (BioGRID) [PMID 22939629]; SUPT5H (BioGRID) [PMID 35271311]; SUZ12 (BioGRID) [PMID 24457600, 27634302]; TAF15 (BioGRID) [PMID 29884807]; TBCK (IntAct/BioGRID) [PMID 32707033]; TECTB (BioGRID) [PMID 33961781]; THRAP3 (BioGRID) [PMID 22939629, 35831314]; TIPARP (BioGRID) [PMID 35439318]; TMEM184B (IntAct/BioGRID) [PMID 28514442, 33961781]; TNIP2 (BioGRID) [PMID 27609421]; TNPO1 (BioGRID) [PMID 35831314]; TOP1 (BioGRID) [PMID 35271311]; TOP3B (BioGRID) [PMID 34709727]; TP53 (IntAct) [PMID 34591642]; TPT1 (BioGRID) [PMID 28846114]; TRIM67 (BioGRID) [PMID 36215168]; TRMT112 (BioGRID) [PMID 22939629]; U2AF1 (IntAct/BioGRID) [PMID 28514442, 33961781]; U2AF2 (IntAct/BioGRID) [PMID 26641092, 28514442, 33961781, 35271311]; UBA2 (BioGRID) [PMID 35831314]; UBE2O (BioGRID) [PMID 36273042]; UFL1 (BioGRID) [PMID 32807901]; USP53 (BioGRID) [PMID 35654790].
ACIN1 interacts with UTP14A (BioGRID) [PMID 22939629]; VTI1B (IntAct/BioGRID) [PMID 26186194, 28514442, 33961781]; WDR5 (BioGRID) [PMID 33022573]; WSB2 (IntAct/BioGRID) [PMID 28514442, 33961781]; WWOX (BioGRID) [PMID 24550385]; XRCC6 (BioGRID) [PMID 30585729]; YAP1 (BioGRID) [PMID 30472188]; YBX3 (BioGRID) [PMID 35831314]; YWHAB (IntAct) [PMID 15324660, 17353931]; YWHAG (IntAct/HPRD) [PMID 15324660, 17353931]; ZBTB2 (BioGRID) [PMID 33301849]; ZC3H11A (BioGRID) [PMID 33961781]; ZC3H18 (BioGRID) [PMID 26344197, 29298432]; ZMYND11 (BioGRID) [PMID 35705031]; ZRANB1 (BioGRID) [PMID 35944360]; ZRANB2 (BioGRID) [PMID 24981860].
ACIN1 is in a complex with ALYREF (CORUM) [PMID 12226669]; AQR (CORUM) [PMID 12226669]; BCAS2 (CORUM) [PMID 12226669]; BUD13 (CORUM) [PMID 12226669]; BUD31 (CORUM) [PMID 12226669]; CACTIN (CORUM) [PMID 12226669]; CD2BP2 (CORUM) [PMID 12226669]; CDC40 (CORUM) [PMID 12226669]; CDC5L (CORUM) [PMID 12226669]; CDK12 (CORUM) [PMID 12226669]; CFAP20 (CORUM) [PMID 12226669]; CIRBP (CORUM) [PMID 12226669]; CPSF6 (CORUM) [PMID 12226669]; CRNKL1 (CORUM) [PMID 12226669]; CTNNBL1 (CORUM) [PMID 12226669]; CWC15 (CORUM) [PMID 12226669]; CWC22 (CORUM) [PMID 12226669]; DDX17 (CORUM) [PMID 12226669]; DDX23 (CORUM) [PMID 12226669]; DDX39B (CORUM) [PMID 12226669]; DDX3X (CORUM) [PMID 12226669]; DDX41 (CORUM) [PMID 12226669]; DDX46 (CORUM) [PMID 12226669]; DDX5 (CORUM) [PMID 12226669]; DHX15 (CORUM) [PMID 12226669].
ACIN1 is in a complex with DHX16 (CORUM) [PMID 12226669]; DHX38 (CORUM) [PMID 12226669]; DHX8 (CORUM) [PMID 12226669]; DHX9 (CORUM) [PMID 12226669]; DNAJC8 (CORUM) [PMID 12226669]; EFTUD2 (CORUM) [PMID 12226669]; EIF4A3 (CORUM) [PMID 12226669]; ESS2 (CORUM) [PMID 12226669]; HTATSF1 (CORUM) [PMID 12226669]; IGF2BP3 (CORUM) [PMID 12226669]; IK (CORUM) [PMID 12226669]; ISY1 (CORUM) [PMID 12226669]; LSM2 (CORUM) [PMID 12226669]; LSM3 (CORUM) [PMID 12226669]; LSM4 (CORUM) [PMID 12226669]; LSM6 (CORUM) [PMID 12226669]; LSM7 (CORUM) [PMID 12226669]; LUC7L3 (CORUM) [PMID 12226669]; MAGOH (CORUM) [PMID 12226669]; MFAP1 (CORUM) [PMID 12226669]; MOV10 (CORUM) [PMID 12226669]; MTREX (CORUM) [PMID 12226669]; NCBP1 (CORUM) [PMID 12226669]; NCBP2 (CORUM) [PMID 12226669]; NUDT21 (CORUM) [PMID 12226669].
ACIN1 is in a complex with PABPC1 (CORUM) [PMID 12226669]; PAXBP1 (CORUM) [PMID 12226669]; PLRG1 (CORUM) [PMID 12226669]; PPIE (CORUM) [PMID 12226669]; PPIH (CORUM) [PMID 12226669]; PPIL1 (CORUM) [PMID 12226669]; PPIL2 (CORUM) [PMID 12226669]; PPIL3 (CORUM) [PMID 12226669]; PPM1G (CORUM) [PMID 12226669]; PPWD1 (CORUM) [PMID 12226669]; PRP4K (CORUM) [PMID 12226669]; PRPF18 (CORUM) [PMID 12226669]; PRPF19 (CORUM) [PMID 12226669]; PRPF3 (CORUM) [PMID 12226669]; PRPF31 (CORUM) [PMID 12226669]; PRPF4 (CORUM) [PMID 12226669]; PRPF40A (CORUM) [PMID 12226669]; PRPF6 (CORUM) [PMID 12226669]; PRPF8 (CORUM) [PMID 12226669]; PUF60 (CORUM) [PMID 12226669]; RBM15 (CORUM) [PMID 12226669]; RBM17 (CORUM) [PMID 12226669]; RBM22 (CORUM) [PMID 12226669]; RBM25 (CORUM) [PMID 12226669]; RBM39 (CORUM) [PMID 12226669].
ACIN1 is in a complex with RBM8A (CORUM) [PMID 12226669]; RNPS1 (IntAct/CORUM) [PMID 12226669, 12665594, 14681455, 22388736, 28539829, 29934576]; SAP18 (IntAct/CORUM) [PMID 12665594, 14681455, 22388736, 28539829, 29934576]; SART1 (CORUM) [PMID 12226669]; SF1 (CORUM) [PMID 12226669]; SF3A1 (CORUM) [PMID 12226669]; SF3A2 (CORUM) [PMID 12226669]; SF3A3 (CORUM) [PMID 12226669]; SF3B1 (CORUM) [PMID 12226669]; SF3B2 (CORUM) [PMID 12226669]; SF3B3 (CORUM) [PMID 12226669]; SF3B4 (CORUM) [PMID 12226669]; SF3B6 (CORUM) [PMID 12226669]; SLU7 (CORUM) [PMID 12226669]; SMNDC1 (CORUM) [PMID 12226669]; SMU1 (CORUM) [PMID 12226669]; SNRNP200 (CORUM) [PMID 12226669]; SNRNP27 (CORUM) [PMID 12226669]; SNRNP40 (CORUM) [PMID 12226669]; SNRNP70 (CORUM) [PMID 12226669]; SNRPA (CORUM) [PMID 12226669]; SNRPA1 (CORUM) [PMID 12226669]; SNRPB (CORUM) [PMID 12226669]; SNRPB2 (CORUM) [PMID 12226669]; SNRPC (CORUM) [PMID 12226669].
ACIN1 is in a complex with SNRPD1 (CORUM) [PMID 12226669]; SNRPD2 (CORUM) [PMID 12226669]; SNRPD3 (CORUM) [PMID 12226669]; SNRPE (CORUM) [PMID 12226669]; SNRPF (CORUM) [PMID 12226669]; SNRPG (CORUM) [PMID 12226669]; SNU13 (CORUM) [PMID 12226669]; SNW1 (CORUM) [PMID 12226669]; SPEN (CORUM) [PMID 12226669]; SRRM1 (CORUM) [PMID 12226669]; SRRM2 (CORUM) [PMID 12226669]; SRRT (CORUM) [PMID 12226669]; SRSF1 (CORUM) [PMID 12226669]; SRSF11 (CORUM) [PMID 12226669]; SRSF2 (CORUM) [PMID 12226669]; SRSF3 (CORUM) [PMID 12226669]; SRSF4 (CORUM) [PMID 12226669]; SRSF5 (CORUM) [PMID 12226669]; SRSF6 (CORUM) [PMID 12226669]; SRSF7 (CORUM) [PMID 12226669]; SRSF9 (CORUM) [PMID 12226669]; SYF2 (CORUM) [PMID 12226669]; TCERG1 (CORUM) [PMID 12226669]; TFIP11 (CORUM) [PMID 12226669]; THOC1 (CORUM) [PMID 12226669].
ACIN1 is in a complex with THOC2 (CORUM) [PMID 12226669]; THOC3 (CORUM) [PMID 12226669]; THOC5 (CORUM) [PMID 12226669]; THOC6 (CORUM) [PMID 12226669]; THOC7 (CORUM) [PMID 12226669]; TRA2B (CORUM) [PMID 12226669]; TRIR (CORUM) [PMID 12226669]; TXNL4A (CORUM) [PMID 12226669]; U2AF1 (CORUM) [PMID 12226669]; U2AF2 (CORUM) [PMID 12226669]; U2SURP (CORUM) [PMID 12226669]; USP39 (CORUM) [PMID 12226669]; VIRMA (CORUM) [PMID 12226669]; WBP11 (CORUM) [PMID 12226669]; WTAP (CORUM) [PMID 12226669]; XAB2 (CORUM) [PMID 12226669]; ZNF207 (CORUM) [PMID 12226669].